Gene set: cell growth variant
Species: Caenorhabditis elegans
Database: WormEnrichr library Phenotype GeneRIF Predicted zscore
Set type: genes predicted for the term from their co-expression with genes already linked to it

Genes (200):
F44F1.6, cdc-14, lnp-1, C01G6.3, mig-13, attf-2, snfc-5, Y69A2AR.28, cht-1, bath-9, F31E8.4, swsn-1, chd-3, his-24, Y4C6B.1, hil-2, Y82E9BR.17, fbxc-51, tres-1, lin-66, cya-1, gsp-2, bra-1, ZK1053.4, C06E1.1,
sto-1, unc-37, mag-1, K12H6.6, elof-1, F36D3.1, cec-4, nrde-3, sdc-1, ced-4, lsy-22, dhhc-1, mcm-7, cdk-4, sam-4, F53H1.4, clec-266, cbp-1, T26C12.3, die-1, T22B7.4, cdt-1, alg-2, C39B5.2, cdc-25.2,
emb-5, arrd-4, spdl-1, T05H10.4, nra-3, cdl-1, T09B4.5, hcp-6, unc-84, pabp-2, T23C6.4, pbrm-1, C03D6.9, arrd-1, inx-2, mec-8, rsp-4, F33H2.3, let-418, cec-1, C40A11.4, swan-1, R11G1.7, hel-1, sdn-1,
C05D9.7, EEED8.15, atz-1, pix-1, lbp-1, lsy-2, C40A11.2, C35E7.5, F09C8.2, Y82E9BR.1, cec-5, hlh-14, ceh-86, citk-1, sex-1, ain-2, pola-1, hmg-1.2, dpy-30, copz-1, hrpr-1, ztf-29, elt-1, F52D10.2, baz-2,
lido-9, T05H4.11, cec-8, ced-9, skr-21, gna-1, fbxc-40, eya-1, pqn-21, tsp-21, E02D9.1, pig-1, cks-1, kle-2, cam-1, chd-7, F33E2.5, F59C12.3, K04B12.2, kal-1, C08B11.9, C07D10.5, sax-3, F13C5.2, F53G2.1,
mis-12, fox-1, rsp-2, gfl-1, cTel55X.1, lmp-1, T22C8.3, coh-1, ceh-43, swsn-7, C52B9.8, cyd-1, let-526, capg-1, adr-1, sop-2, R02D5.1, top-1, arf-1, hil-3, brc-1, pxd-1, inx-3, bet-2, asd-1,
spat-3, set-1, hlh-2, lgg-1, gei-4, Y49A10A.2, cyk-4, nova-1, T24B8.3, his-72, F54D5.5, epg-7, ccr-4, rbr-2, zip-7, ani-1, cnt-2, ceh-20, chdp-1, igcm-3, efl-3, C06E2.5, nrd-1, fbxb-88, rsp-6,
mnp-1, pkn-1, tam-1, panl-3, ZK484.3, dpy-27, zen-4, C08F1.10, swsn-4, hrpa-1, epg-2, pha-4, swsn-6, F48F7.6, ubc-3, dpy-22, set-10, cav-1, sys-1, rnp-2, hmg-11, ced-11, htz-1, R04A9.7, hmg-1.1
